regulation of natural killer cell proliferation
Canis lupus familiaris, Gene Ontology annotations

Any process that modulates the frequency, rate or extent of natural killer cell proliferation.

Identifier: GO:0032817
Synonyms: regulation of NK cell proliferation
Parent terms: is a regulation of natural killer cell activation; is a regulation of lymphocyte proliferation
Regulates: regulates natural killer cell proliferation
Child terms with annotated genes: positive regulation of natural killer cell proliferation (2)
Aspect: biological process
Evidence codes: IEA electronic annotation; ISS sequence or structural similarity

Genes annotated directly (1):
- LEP (leptin): involved in, IEA; ISS

Further genes annotated to more specific terms (2):
- IL23A (interleukin 23 subunit alpha)
- IL12B (interleukin 12B)
